# retinitis pigmentosa 20

Organism: Rattus norvegicus
Source: Rat Genome Database disease ontology annotations
Evidence codes: ISO sequence orthology; ISS sequence or structural similarity

A retinitis pigmentosa that has material basis in mutation in the RPE65 gene on chromosome 1p31.

Genes annotated directly (1):
- Rpe65 (retinoid isomerohydrolase RPE65): ISO from CTD; ISO from OMIM; ISO from ClinVar PMID:10766140; 1 more

Identifier: DOID:0110353
Synonyms: RP20
Parent terms: is a autosomal recessive disease; is a retinitis pigmentosa
